CRH (Homo sapiens): relations recorded in MSigDB transcription factor motif sets

CRH has its expression controlled by AHR; ATF2; ATF3; CEBPA; CREB1; CUX1; E4F1; ESRRA; FOXA1; FOXD3; FOXF2; FOXI1; FOXJ1; FOXJ2; FOXL1; FOXO1; FOXO3; FOXO4; FOXQ1; HOXA4; IL10; JUN; LEF1; MAFG; MECOM.
CRH has its expression controlled by MEIS1; NFE2L1; NKX2-1; POU2F1; POU6F1; SRF; SRY; TGIF1.